negative regulation of monocyte differentiation
Sus scrofa, Gene Ontology annotations

Any process that stops, prevents, or reduces the frequency, rate or extent of monocyte differentiation.

Identifier: GO:0045656
Synonyms: down regulation of monocyte differentiation; down-regulation of monocyte differentiation; downregulation of monocyte differentiation
Parent terms: is a negative regulation of myeloid leukocyte differentiation; is a regulation of monocyte differentiation
Regulates: negatively regulates monocyte differentiation
Aspect: biological process
Evidence codes: IEA electronic annotation; ISS sequence or structural similarity

Genes annotated directly (4):
- APCS (amyloid P component, serum): involved in, IEA
- CDK6 (cyclin dependent kinase 6): involved in, IEA
- HOXA7 (homeobox A7): involved in, IEA
- MYC (MYC proto-oncogene, bHLH transcription factor): involved in, IEA; ISS
